Hereditary spherocytosis
Homo sapiens, Enrichr library Rare Diseases AutoRIF ARCHS4 Predictions

Set type: genes associated with a disease
Resource: https://amp.pharm.mssm.edu/geneshot/

Genes (200):
ABCD1, ACADVL, ACIN1, AGPAT3, AKT1, AKT1S1, ALAD, ALDH4A1, AMDHD2, ANAPC2, ANK1, ANO6, ANXA11, AP1B1, APH1A, ARAP1, ARHGEF2, ASGR2, ATG9A, ATXN2L, ATXN7L3, BAG6, BCL2L1, BLTP2, BLVRB,
BSG, CAPN1, CAPNS1, CARM1, CERS2, CHPF2, CLASRP, CLCN7, CLPTM1, CLUH, CMTR1, CTDSP1, CTSA, DCAF15, DHX38, DIAPH1, DNM2, EHBP1L1, EIF2AK1, EIF4G1, ELF4, EML3, ERF, ESRRA, FBRS,
FLII, FOXO4, FURIN, GAA, GAK, GANAB, GCN1, GNAI2, GNB2, GRINA, GRK6, GRN, GUCD1, H6PD, HDLBP, HIRA, HNRNPUL1, IGF2R, IKBKG, ILRUN, INF2, INPPL1, INTS1, ISY1-RAB43, KDM5C,
KHNYN, KIAA2013, KLF13, KLF16, LAMP1, LASP1, LDB1, LRP10, LRP5, MAF1, MAP2K3, MAPKAPK2, MAT1A, MED25, MFN2, MGAT1, MGAT4B, MINK1, MOGS, MYH9, MYO9B, NAGLU, NCOA4, NDOR1, NELFB,
NOMO1, NOMO2, NOP9, NUCB1, OGDH, OGFR, OSBP2, P4HB, PACSIN2, PBX2, PC, PCNX3, PCYT2, PHRF1, PICALM, PIEZO1, PIM1, PLEKHM2, PNPLA6, POR, PPP1R12C, PPP6R1, PPP6R2, PRKACA, PRKCSH,
PROC, PRRC2A, RAB1B, RAB35, RAB3IL1, RAB5C, RANBP10, RBM38, REXO1, RILP, RNF123, RP5-966M1.6, RRBP1, RUSF1, RXRA, SART1, SBF1, SBNO2, SCAF1, SDF4, SEC61A1, SEPTIN9, SH3BP5L, SKIC2, SLC12A4,
SLC38A10, SLC39A7, SLC4A2, SMG5, STAT6, STIM1, STK11, STK40, STOM, STXBP2, SUN2, SUPT6H, SURF4, SZRD1, TAGLN2, TAOK2, TBC1D2B, TFE3, TGFB1, TGOLN2, TLN1, TMBIM1, TMEM127, TMEM214, TMEM259,
TMEM63B, TPCN1, TPD52L2, TRAPPC10, TRIM10, TRIM25, TSPO2, TYK2, U2AF2, UBR4, UPF1, USF2, USP19, VASP, WDR1, WDR81, WDTC1, WNK1, XAB2, XK, XPO7, ZDHHC5, ZNF592, ZNF865, ZSWIM8
